Set: PMC8767007-Table 1.XLSX-UP CVD-GSE71226
Species: Homo sapiens
Database: Enrichr library Rummagene signatures
Study: PMC8767007, GSE71226
Set type: gene sets mined from supplementary tables of open-access papers
Resource: https://rummagene.com/

Labelled up (83):
- ADGRG3 (adhesion G protein-coupled receptor G3)
- ALAS2 (5'-aminolevulinate synthase 2)
- AQP9 (aquaporin 9)
- ARHGEF12 (Rho guanine nucleotide exchange factor 12)
- ARL4A (ARF like GTPase 4A)
- BAG1 (BAG cochaperone 1)
- BCL2L1 (BCL2 like 1)
- BLVRB (biliverdin reductase B)
- CA1 (carbonic anhydrase 1)
- CDC27 (cell division cycle 27)
- CDC42BPA (CDC42 binding protein kinase alpha)
- CEP19 (centrosomal protein 19)
- CPPED1 (calcineurin like phosphoesterase domain containing 1)
- CREB5 (cAMP responsive element binding protein 5)
- CXCR1 (C-X-C motif chemokine receptor 1)
- CYP4F3 (cytochrome P450 family 4 subfamily F member 3)
- DCAF10 (DDB1 and CUL4 associated factor 10)
- DGAT2 (diacylglycerol O-acyltransferase 2)
- DMTN (dematin actin binding protein)
- ELAPOR1 (endosome-lysosome associated apoptosis and autophagy regulator 1)
- ENPP7 (ectonucleotide pyrophosphatase/phosphodiesterase 7)
- EPB41 (erythrocyte membrane protein band 4.1)
- FBXO7 (F-box protein 7)
- FCGR2A (Fc gamma receptor IIa)
- FCGR2B (Fc gamma receptor IIb)
- FCGR2C (Fc gamma receptor IIc (gene/pseudogene))
- FECH (ferrochelatase)
- FKBP8 (FKBP prolyl isomerase 8)
- GSPT1 (G1 to S phase transition 1)
- GYPA (glycophorin A (MNS blood group))
- GYPB (glycophorin B (MNS blood group))
- GYPC (glycophorin C (Gerbich blood group))
- GYPE (glycophorin E (MNS blood group))
- IGF2BP2 (insulin like growth factor 2 mRNA binding protein 2)
- IL13RA1 (interleukin 13 receptor subunit alpha 1)
- IL1R2 (interleukin 1 receptor type 2)
- JAZF1 (JAZF zinc finger 1)
- KCNJ2 (potassium inwardly rectifying channel subfamily J member 2)
- KRT1 (keratin 1)
- KRT23 (keratin 23)
- MBOAT7 (membrane bound acylglycerophosphatidylinositol O-acyltransferase MBOAT7)
- MEGF9 (multiple EGF like domains 9)
- MIMS2 (mitochondrial inner membrane structural 2)
- MKRN1 (makorin ring finger protein 1)
- MKRN4P (makorin ring finger protein 4, pseudogene)
- MME (membrane metalloendopeptidase)
- MMP25 (matrix metallopeptidase 25)
- MMP9 (matrix metallopeptidase 9)
- MYL4 (myosin light chain 4)
- NAMPT (nicotinamide phosphoribosyltransferase)
- NPRL3 (NPR3 like, GATOR1 complex subunit)
- OAZ2 (ornithine decarboxylase antizyme 2)
- OSBP2 (oxysterol binding protein 2)
- PCGF5 (polycomb group ring finger 5)
- PDZK1IP1 (PDZK1 interacting protein 1)
- PGLYRP1 (peptidoglycan recognition protein 1)
- PIGC (phosphatidylinositol glycan anchor biosynthesis class C)
- PITHD1 (PITH domain containing 1)
- PLEK2 (pleckstrin 2)
- PTGS2 (prostaglandin-endoperoxide synthase 2)
- R3HDM4 (R3H domain containing 4)
- RALB (RAS like proto-oncogene B)
- RILP (Rab interacting lysosomal protein)
- RNF182 (ring finger protein 182)
- SELENBP1 (selenium binding protein 1)
- SLC22A4 (solute carrier family 22 member 4)
- SLC25A37 (solute carrier family 25 member 37)
- SLC4A1 (solute carrier family 4 member 1 (Diego blood group))
- SLC6A8 (solute carrier family 6 member 8)
- SNCA (synuclein alpha)
- SNX3 (sorting nexin 3)
- SRRD (SRR1 domain containing)
- STRADB (STE20 related adaptor beta)
- TMCC3 (transmembrane and coiled-coil domain family 3)
- TMEM63B (transmembrane protein 63B)
- TNFRSF10A (TNF receptor superfamily member 10a)
- TNFRSF10B (TNF receptor superfamily member 10b)
- TNFRSF10C (TNF receptor superfamily member 10c)
- TNFRSF10D (TNF receptor superfamily member 10d)
- TNS1 (tensin 1)
- TSPAN5 (tetraspanin 5)
- YBX3 (Y-box binding protein 3)
- ZDHHC2 (zDHHC palmitoyltransferase 2)
